GLUD2
Homo sapiens, miEAA, miRTarBase mature

microRNAs (12):
hsa-miR-7151-5p, hsa-miR-4738-3p, hsa-miR-187-5p, hsa-miR-580-3p, hsa-miR-885-5p, hsa-miR-4790-3p, hsa-miR-1257, hsa-miR-1226-3p, hsa-miR-3161, hsa-miR-3646, hsa-miR-653-5p, hsa-miR-1283
